Organism: Rattus norvegicus
Source: Gene Ontology annotations
Aspect: biological process
Evidence codes: ISO sequence orthology

Shown not to apply (1):
- Dctpp1 (dCTP pyrophosphatase 1): involved in, ISO

GO term: dTTP catabolic process
The chemical reactions and pathways resulting in the breakdown of dTTP, deoxyribosylthymine triphosphate.
Identifier: GO:0046076
Synonyms: dTTP breakdown; dTTP catabolism; dTTP degradation
Parent terms: is a deoxyribonucleoside triphosphate catabolic process; is a pyrimidine deoxyribonucleoside triphosphate catabolic process; is a pyrimidine deoxyribonucleotide catabolic process; is a dTTP metabolic process
